# plasma membrane repair

Organism: Saccharomyces cerevisiae S288C
Source: Gene Ontology annotations
Aspect: biological process
Evidence codes: NAS non-traceable author statement

The resealing of a cell plasma membrane after cellular wounding due to, for instance, mechanical stress.

Genes annotated directly (1):
- VPS4 (AAA family ATPase VPS4): involved in, NAS PMID:24482116

Complexes and other annotated entities (1):
- VPS4 complex: involved in, NAS PMID:24482116

Identifier: GO:0001778
Parent terms: is a plasma membrane organization; part of wound healing
